Congenital Anemia
Homo sapiens, Harmonizome dataset DisGeNET Gene-Disease Associations

Link: https://www.disgenet.org/browser/0/1/0/C0158995
Set type: disease
Association: gene-disease associations curated from genetic association studies
Measurement: genetic association by data aggregation from genome-wide association and other genetic association studies

Genes (7):
CDAN1, TSPYL2, KITLG, RPS19, CSDE1, HBE1, HBZ
